Set: sphingomyelin metabolic process (GO:0006684)
Species: Caenorhabditis elegans
Database: WormEnrichr library GO Biological Process AutoRIF Predicted zscore
Set type: genes predicted for the term from their co-expression with genes already linked to it

Genes (200):
aagr-1 aagr-2 ace-2 acl-7 acs-19 acy-4 adah-1 ampd-1 asp-2 asp-3 asp-5 asp-6 atic-1 azin-1 B0303.11 bar-1 bcat-1 bgal-2 bre-3 C03A3.2 C08F11.13 C26B9.5 C34B4.2 C44H9.5 C50B6.7
C50D2.7 C52E2.5 camt-1 catp-7 cest-1.2 cest-13 cest-26 cest-31 clec-54 cnnm-2 cpr-6 cyp-33C7 cyp-34A9 D2030.2 dapk-1 dct-6 dec-7 eat-17 eat-6 egl-4 egl-8 emb-8 erm-1 ets-4 exc-15
F09G2.1 F16F9.4 F21A3.11 F25B5.3 F28C1.3 F32B5.6 F35C8.5 F38B6.4 F42G2.2 F42G2.5 F46G10.2 F55H12.3 F56F10.1 fard-1 fat-2 fat-6 fbxa-156 fbxl-3 frm-10 fshr-1 gba-1 gcp-2.1 gcy-28 gdh-1 gei-1
ges-1 gldi-2 gon-2 gpdh-3 gtl-1 H10D12.2 hir-1 hmit-1.3 hpo-15 hpo-34 hrg-11.3 hum-1 hum-8 hxk-2 inx-16 ipgm-1 ipla-7 irg-7 itr-1 itx-1 ivns-1 K02D10.1 K02F3.2 K12H4.7 kcc-1
kcc-2 kdin-1 klf-1 klp-4 kola-2 kola-5 lact-3 lfe-2 lgmn-1 lys-8 M01F1.4 M04C3.1 math-26 math-3 mboa-2 mca-3 mfsd-8.1 mop-25.1 ncr-1 ndg-4 nep-17 nhr-110 nhr-144 nhr-5 nhx-8
nkb-1 npr-28 obr-1 ogdh-1 pbo-4 pcp-1 PDB1.1 pde-6 pept-2 pept-3 pes-7 pfas-1 pgm-1 pgp-11 pgp-3 pho-11 pitr-1 plc-2 pld-1 pmt-1 pod-2 ppk-3 prk-1 ptr-21 ptr-24
R07E3.1 R09B5.11 R09H10.5 R10E8.6 rabx-5 rege-1 rskn-2 saeg-1 scav-1 sek-4 skn-1 sma-10 smf-3 smp-2 spl-1 spl-3 sptl-1 sulp-7 T02C5.1 T10B5.7 T19D12.2 T19D12.6 T21C9.6 T21H3.1 T28F3.8
tax-6 tbc-14 trak-1 tre-2 tre-3 tre-4 trpp-8 ttr-46 tyr-6 unk-1 vha-6 Y32F6A.4 Y37D8A.2 Y39A1A.22 Y41D4A.4 Y43C5A.2 Y47G6A.5 Y49E10.16 Y51A2D.13 Y71G10AR.4 Y73B6BL.31 zipt-2.1 ZK1290.13 zmp-4 ztf-17
